hsa-miR-513a-5p
Homo sapiens, miRecords validated targets

Validated targets (1):
- CD274 (CD274 molecule): PMID 19155478
